19658182-Table1c
Homo sapiens, Harmonizome dataset GeneSigDB Published Gene Signatures

Study: PMID:19658182
Link: http://genesigdb.org/genesigdb/signaturedetail.jsp?signatureId=19658182-Table1c
Set type: PubMedID
Association: gene-PubMedID associations by PubMedID of publication reporting gene signature
Measurement: association by data aggregation

Genes (14):
CAPN3, CKB, CSRP2, DAPK2, DPP4, HGD, MYH10, PGF, PKNOX2, PRKACB, QPCT, RAB27A, RXRG, SLC25A15
